Disease: choroid plexus papilloma
Species: Xenopus tropicalis
Database: Alliance of Genome Resources disease annotations
Description: A usually benign neoplasm that arises from the cuboidal epithelium of the choroid plexus and takes the form of an enlarged CHOROID PLEXUS, which may be associated with oversecretion of CSF. The tumor usually presents in the first decade of life with signs of increased intracranial pressure including HEADACHES; ATAXIA; DIPLOPIA; and alterations of mental status. In children it is most common in the lateral ventricles and in adults it tends to arise in the fourth ventricle. Malignant transformation to choroid plexus carcinomas may rarely occur. (Adams et al., Principles of Neurology, 6th ed, p667; DeVita et al., Cancer: Principles and Practice of Oncology, 5th ed, p2072)
Identifier: DOID:2626
Synonyms: childhood choroid plexus papilloma; choroid plexus papilloma, no ICD-O subtype; choroid plexus papillomas; CPP; papilloma of choroid plexus; papilloma of the choroid plexus
Parent terms: is a central nervous system benign neoplasm; is a papilloma; is a cerebrovascular benign neoplasm; is a Choroid Plexus Neoplasms
Evidence codes: IEA electronic annotation

Associated genes (1):
- tp53 (tumor protein p53): implicated via orthology, IEA based on TP53 (Hsa)
